Gene set: Cystic fibrosis
Species: Homo sapiens
Database: Enrichr library Rare Diseases AutoRIF Gene Lists
Set type: genes associated with a disease
Resource: https://amp.pharm.mssm.edu/geneshot/

Genes (113):
ABCB1 ADA ADRB2 AFM AGT AHR ANO1 APC APP AQP3 AQP5 ARC ASL ATM BAD BCR BID BPIFA1 C3 CA2 CALU CASP3 CBS CCL2 CCS
CD14 CD4 CFTR CIC CLC CLCA1 CRP CTRC CXCL1 CXCL8 CYP3A4 CYP3A5 DMD EGFR FAS FAU FEV GAL GAN GOPC HBA1 HIF1A HMGB1 HMOX1 HP
ICAM1 IL10 IL13 IL17C IL6 KIT KY LUM MAL MALL MARCO MCC MIP MMP9 MPO MSC MTOR MUC1 MUC2 MUC5AC MUC5B NLRP3 NPPB NPS NTM
NUCLEOLIN PAH PGD PGP PKD1 PKD2 PKHD1 POLE PRSS1 PTGS2 REN RHO SBDS SCD SCNN1A SCNN1B SERPINA1 SLC26A3 SLC26A4 SLC26A6 SLC26A9 SLC6A14 SLC9A3 SPINK1 SRC
STAR STAT3 STRADA STS TF TG TGFB1 TLE5 TLR2 TLR4 TLR5 TNF UBC
